Organism: Mus musculus
Source: CellMarker 2.0
Tissue: Bone marrow
Condition: normal

Marker genes (75):
- CD192: company (PMID )
- Il1r1 (interleukin 1 receptor, type I): reported as IL-1R1; company (PMID )
- Cd68 (CD68 antigen): experiment (PMID 34003795)
- Mrc1 (mannose receptor, C type 1): reported as CD206; company (PMID )
- Cd9 (CD9 antigen): company (PMID )
- Il6ra (interleukin 6 receptor, alpha): reported as CD126; company (PMID )
- Fcgr2b (Fc receptor, IgG, low affinity IIb): reported as CD32; company (PMID )
- Fcer1g (Fc receptor, IgE, high affinity I, gamma polypeptide): reported as CD23; company (PMID )
- Thbd (thrombomodulin): reported as CD141; company (PMID )
- Cr2 (complement receptor 2): reported as CD35; company (PMID )
- CD357: company (PMID )
- Fcgr1 (Fc receptor, IgG, high affinity I): reported as CD64; company (PMID )
- Adgre1 (adhesion G protein-coupled receptor E1): reported as F4/80; company (PMID )
- CD193: company (PMID )
- Cd33 (CD33 molecule): company (PMID )
- Kit (Kit proto-oncogene receptor tyrosine kinase): reported as CD117; company (PMID )
- Plaur (plasminogen activator, urokinase receptor): company (PMID )
- Cd38 (CD38 antigen): company (PMID )
- Cd84 (CD84 antigen): company (PMID )
- CD273: company (PMID )
- Nos2 (nitric oxide synthase 2, inducible): reported as iNOS; company (PMID )
- CD182: company (PMID )
- Il7r (interleukin 7 receptor): reported as CD127; company (PMID )
- Itga2 (integrin alpha 2): company (PMID )
- Gsr (glutathione reductase): reported as Gr-1; experiment (PMID 16543069, 21148798)
- CD194: company (PMID )
- Ly6g (lymphocyte antigen 6 family member G): company (PMID )
- Mpo (myeloperoxidase): experiment (PMID 34174440)
- Fc-epsilon R1-alpha: company (PMID )
- IL-1R: company (PMID )
- Ly6a (lymphocyte antigen 6 family member A): reported as Sca-1; company (PMID )
- Ptprc (protein tyrosine phosphatase receptor type C): company (PMID )
- Cd69 (CD69 antigen): company (PMID )
- Siglec-F: company (PMID )
- Pecam1 (platelet/endothelial cell adhesion molecule 1): company (PMID )
- Sell (selectin, lymphocyte): reported as CD62L; company (PMID )
- Spn (sialophorin): company (PMID )
- Anpep (alanyl aminopeptidase, membrane): company (PMID )
- Cd40 (CD40 antigen): company (PMID )
- Cd40lg (CD40 ligand): reported as CD154; company (PMID )
- Cd24a (CD24a antigen): company (PMID )
- Cd19 (CD19 antigen): company (PMID )
- Flt3 (FMS-like tyrosine kinase 3): company (PMID )
- Siglece (sialic acid binding Ig-like lectin E): company (PMID )
- Cd34 (CD34 antigen): company (PMID )
- Fcgr3 (Fc receptor, IgG, low affinity III): reported as CD16; company (PMID )
- Ifngr1 (interferon gamma receptor 1): reported as CD119; company (PMID )
- CD284: company (PMID )
- Cd14 (CD14 antigen): experiment (PMID 34003795)
- Ly6c1 (lymphocyte antigen 6 family member C1): company (PMID )
- CD282: company (PMID )
- CD294: company (PMID )
- Cd44 (CD44 antigen): company (PMID )
- Itgax (integrin alpha X): company (PMID )
- CD218 alpha: company (PMID )
- Thy1 (thymus cell antigen 1, theta): reported as CD90; company (PMID )
- IL-1R2: company (PMID )
- Csf1r (colony stimulating factor 1 receptor): reported as CD115; company (PMID )
- Cd209a (CD209a antigen): experiment (PMID 34003795)
- Il2rb (interleukin 2 receptor, beta chain): reported as CD122; company (PMID )
- Enpp1 (ectonucleotide pyrophosphatase/phosphodiesterase 1): reported as CD203c; company (PMID )
- Cd80 (CD80 antigen): company (PMID )
- Lgals3 (lectin, galactose binding, soluble 3): experiment (PMID 34003795)
- Ccr2 (C-C motif chemokine receptor 2): experiment (PMID 34003795)
- Itgam (integrin alpha M): company (PMID ); experiment (PMID 16543069, 21148798, 33264626)
- Ly6c2 (lymphocyte antigen 6 family memberC2): experiment (PMID 34003795)
- Cd1d1 (CD1d1 antigen): company (PMID )
- Cebpe (CCAAT/enhancer binding protein epsilon): experiment (PMID 34174440)
- Cx3cr1 (C-X3-C motif chemokine receptor 1): experiment (PMID 33264626)
- Il3ra (interleukin 3 receptor, alpha chain): reported as CD123; company (PMID )
- Retnlg (resistin like gamma): experiment (PMID 34003795)
- Cd93 (CD93 antigen): company (PMID )
- Itga2b (integrin alpha 2b): reported as CD41; company (PMID )
- CD45RO: company (PMID )
- Cd86 (CD86 antigen): company (PMID )

Cell type: Myeloid cell, Bone marrow
Cell Ontology: CL:0000763
Papers: Failure of hepatocyte marker-expressing hematopoietic progenitor cells to efficiently convert into hepatocytes in vitro. Experimental hematology 2006 (PMID 16543069) | A role for immature myeloid cells in immune senescence. Journal of immunology (Baltimore, Md. : 1950) 2010 (PMID 21148798) | Multi-modal Single-Cell Analysis Reveals Brain Immune Landscape Plasticity during Aging and Gut Microbiota Dysbiosis. Cell reports 2020 (PMID 33264626) | Deficiency of histone lysine methyltransferase SETDB2 in hematopoietic cells promotes vascular inflammation and accelerates atherosclerosis. JCI insight 2021 (PMID 34003795) | Predicting genotoxicity of viral vectors for stem cell gene therapy using gene expression-based machine learning. Molecular therapy : the journal of the American Society of Gene Therapy 2021 (PMID 34174440)
